Set: RNA catabolic process (GO:0006401)
Species: Caenorhabditis elegans
Database: WormEnrichr library GO Biological Process GeneRIF
Set type: genes linked to the term through PubMed papers that mention both

Genes (45):
atfs-1, atgl-1, bub-3, ccm-3, cebp-1, cgh-1, daf-16, dcap-1, dcap-2, dnj-1, efl-1, fmo-2, gld-2, gld-4, ham-3, hif-1, hsf-1, kin-10, kin-3, lid-1, lin-14, lin-28, lin-4, lin-41, mdf-1,
mdf-2, mec-8, ngp-1, noah-2, osm-12, osm-9, pab-1, pat-10, paxt-1, sart-3, smg-8, smg-9, swsn-2.2, tdp-1, teg-1, tsn-1, unc-103, usip-1, wrn-1, xrn-2
